Gene set: KEGG_MEDICUS_REFERENCE_OMA1_DELE1_HRI_PATHWAY
Species: Homo sapiens
Database: MSigDB 2026.2.Hs, KEGG MEDICUS pathways
Description: Pathway Definition from KEGG: OMA1 -> DELE1 -> EIF2AK1 -> EIF2S1 -> ATF4 => DDIT3. OMA1-DELE1-HRI pathway. Pathway ID: N02050. Pathway type: Reference. Pathway class: nt06552 Integrated stress response (ISR) signaling pathway.
Exact source: N02050

Members (6):
- DELE1 (DAP3 binding cell death enhancer 1)
- EIF2AK1 (eukaryotic translation initiation factor 2 alpha kinase 1)
- EIF2S1 (eukaryotic translation initiation factor 2 subunit alpha)
- ATF4 (activating transcription factor 4)
- DDIT3 (DNA damage inducible transcript 3)
- OMA1 (OMA1 zinc metallopeptidase)
